# N-sulfoglucosamine sulfohydrolase activity

Organism: Drosophila melanogaster
Source: Gene Ontology annotations
Aspect: molecular function
Evidence codes: IBA biological aspect of ancestor; IEA electronic annotation; ISS sequence or structural similarity

Catalysis of the reaction: N-sulfo-D-glucosamine + H2O = D-glucosamine + sulfate.

Genes annotated directly (1):
- Sgsh (N-sulfoglucosamine sulfohydrolase): enables, IEA; ISS; IBA

Identifier: GO:0016250
Synonyms: N-sulphoglucosamine sulphohydrolase activity
Parent terms: is a hydrolase activity, acting on sulfur-nitrogen bonds
